CTCF GM12892 HG19
Homo sapiens, ChEA3, ENCODE ChIP-seq library

Content: genes bound by the factor in one ENCODE ChIP-seq experiment

Putative targets (1827):
AAAS, AADAT, AAMP, AANAT, AARS2, AASDH, ABCA17P, ABCA7, ABCB7, ABCB9, ABCC10, ABCD4, ABHD1, ABHD10, ABHD12, ABHD14B, ABHD15, ABHD17A, ABHD17B, ABHD3, ABLIM2, ABLIM3, ABR, ABRAXAS2, ACADM,
ACAP1, ACAT1, ACBD6, ACCS, ACKR3, ACO1, ACOT1, ACOX3, ACSL1, ACSL3, ACTA2, ACTB, ACTL8, ACTR3B, ACTR3C, ACY1, ADAM15, ADAM17, ADAM32, ADAMTS17, ADAMTSL5, ADD2, ADGRF3, ADIPOR2, ADPGK,
ADSL, ADSS2, AFF1, AFG1L, AFG2B, AFTPH, AGAP2-AS1, AGPS, AHCY, AHI1, AHI1-DT, AJUBA, AK2, AK4, AKAP1, AKAP17A, AKAP5, AKR1A1, ALCAM, ALG10, ALG13, ALG5, ALKBH2, ALKBH3, ALKBH5,
ALOX15P1, ALOXE3, ALX4, AMD1, AMDHD2, AMIGO3, ANAPC10, ANAPC16, ANAPC4, ANK3, ANKIB1, ANKRD10, ANKRD13C, ANKRD13C-DT, ANKRD18A, ANKRD20A11P, ANKRD31, ANKRD36, ANKRD46, ANKRD6, ANKS6, ANO3, ANO6, ANXA2P2, ANXA7,
AP5Z1, APBA3, APBB1, APBB1IP, API5, APOBEC3F, APOBEC3G, APOL1, APP, ARAP2, ARF4, ARF6, ARFGAP1, ARFGEF2, ARFIP2, ARG2, ARGLU1, ARHGAP11A, ARHGAP4, ARID1B, ARIH1, ARL1, ARL10, ARL2, ARL2-SNX15,
ARL4A, ARL8B, ARPC3, ARSG, ASCC3, ASF1A, ASNS, ATAD2B, ATF6, ATG10, ATG16L1, ATG16L2, ATG5, ATG7, ATL2, ATN1, ATP11B, ATP12A, ATP1B1, ATP1B3, ATP5ME, ATP5MG, ATP6V0E2, ATP6V1G2, ATP8A1,
ATP9B, AXIN1, B3GALNT1, B3GNT7, B4GALNT1, B4GALT2, BAHD1, BAK1, BANF1, BATF2, BCAR3, BCAS4, BCAT2, BCL7A, BCO2, BCR, BCRP2, BDP1, BEND3, BHLHE41, BIRC2, BLMH, BLOC1S2, BLOC1S4, BLOC1S6,
BLTP3A, BMP2K, BMP6, BNIP1, BOLA3, BOLA3-DT, BPNT2, BRCA2, BRMS1, BTBD1, BTC, BYSL, C1QL4, C1R, C1RL, C1S, C2CD4A, C2CD4B, CA5B, CAB39, CAB39L, CABP1, CACNB1, CAD, CADM1,
CAGE1, CALB2, CALHM2, CALM1, CALR3, CAMK2D, CAMK2G, CAMK4, CAPN1, CASK, CASP3, CATSPER4, CATSPERD, CAV1, CBLN2, CBR4, CBS, CC2D1B, CCAR2, CCBE1, CCDC117, CCDC13, CCDC149, CCDC57, CCDC69,
CCDC7, CCDC77, CCDC87, CCDC88A, CCL22, CCN1, CCND2, CCNT2, CCR10, CCR6, CCS, CCSER1, CCT4, CCZ1, CCZ1B, CD151, CD1D, CD300A, CD320, CD70, CD82, CDADC1, CDC25B, CDC42SE1, CDCA7,
CDK17, CDK5R1, CDK5R2, CDK5RAP1, CDK5RAP3, CDK6, CDKN1C, CDKN2B, CDKN2B-AS1, CDS2, CDYL2, CEBPA, CELF1, CENPBD1P, CENPV, CEP350, CEP57L1, CEP78, CEP83, CES3, CETN4P, CFAP58, CFL1P1, CGB1, CGB2,
CHAC1, CHAC2, CHCHD5, CHD1L, CHD2, CHD9, CHDH, CHEK2, CHMP5, CHMP6, CHN1, CHP1, CHST7, CIB2, CIITA, CIPC, CKAP2, CLCN3, CLCN7, CLDN1, CLEC17A, CLGN, CLINT1, CLIP1, CLK4,
CLMN, CLNS1A, CLOCK, CLU, CLUHP3, CNIH1, CNIH4, CNNM3, CNOT2, CNOT7, COA5, COBLL1, COCH, COG8, COIL, COL19A1, COL6A4P1, COMMD2, COMMD6, COMTD1, COPS4, COPS9, COQ10A, COQ10B, COQ9,
COTL1, COX8C, COXFA4L2, CPAP, CPEB3, CPNE4, CPSF6, CRBN, CRCP, CREB1, CREB3L4, CREBBP, CREBZF, CRIP3, CRLF3, CROCC, CSDE1, CSNK1G2, CSTF3, CTDP1, CTDSP1, CTNNB1, CTPS1, CTR9, CTU2,
CUEDC2, CUTA, CUX1, CWC25, CWF19L2, CXXC5, CYB561D1, CYBA, CYP2R1, CYP2U1, CYRIB, DACT1, DAPP1, DAZAP2, DCAF10, DCAF16, DCAF5, DCLRE1B, DCP1A, DCTN1, DCUN1D5, DCXR, DDAH2, DDI2, DDIT4,
DDOST, DDRGK1, DDX46, DDX47, DDX51, DDX52, DDX6, DEAF1, DECR1, DEF6, DEF8, DENND10, DENND10P1, DENND3, DENND5A, DESI1, DET1, DEXI, DFFB, DGAT1, DHRS11, DHRS7, DHX58, DIRAS2, DIS3,
DLST, DNAAF1, DNAH7, DNAJC11, DNAJC22, DNAJC25, DNAJC25-GNG10, DNAJC5, DNM1, DNMT3A, DOCK4, DOP1A, DPEP3, DPH1, DPY19L1, DPY30, DRC2, DRG2, DTD1, DTWD1, DUS2, DUS3L, DUSP11, DUSP12, DUSP23,
DUSP4, DYM, DYNC2I1, DYNLL1, DYNLT2B, DYNLT3, EAF2, EARS2, ECE1, ECE2, ECHDC2, ECI2, EDF1, EEA1, EEF1A2, EEIG2, EFHD2, EHD2, EID1, EIF1AD, EIF1B, EIF1B-AS1, EIF2AK1, EIF2B4, EIF2D,
EIF3J, EIF4E2, EIF4EBP3, ELAVL4, ELMO1, ELMOD1, ELOVL7, EMB, EMC4, EML5, ENDOD1, ENDOG, ENO2, ENPP4, ENTPD7, EOMES, EP300, EP400, EPDR1, EPHX2, EPN2, EPRS1, ERBB3, ERCC4, ERCC5,
ERCC6, ERI1, ERICH1, ERICH6, ERMN, ERMP1, ERN1, ERO1A, ERO1B, ESF1, EXOC6B, EXOG, EXOSC1, EXOSC7, EYA4, EZR, F5, FADS1, FADS2, FAM124A, FAM131C, FAM133B, FAM13B, FAM161B, FAM171B,
FAM199X, FAM201A, FAM3C, FAM43A, FAM53A, FAM53B, FAM66A, FAM66B, FAM66C, FAM66D, FAM66E, FAM78B, FAM86B2, FAM86DP, FAM86EP, FAM8A1, FASN, FASTKD5, FBXL8, FBXL9P, FBXO15, FBXO28, FBXO34, FBXO4, FBXO43,
FCF1, FCHO2, FCSK, FDX2, FERMT2, FGD6, FGF8, FGF9, FGFBP2, FHIP2A, FIBP, FIGNL1, FITM2, FKBP11, FLOT2, FLRT3, FLT3, FMNL1, FNDC1, FNTB, FOXA3, FOXD1, FOXK1, FOXN2, FOXN3,
FOXO1, FOXRED2, FRA10AC1, FRMD4B, FSCN1, FTL, FTO, FTSJ3, FUCA2, FUS, FUT4, FYN, FZD2, FZD3, FZD4, G2E3, G3BP1, GAB1, GABPB2, GADD45G, GALNT10, GALNT14, GALNT2, GALNT4, GAPVD1,
GAR1, GARRE1, GATB, GATC, GBA1, GCHFR, GDE1, GDPD1, GEM, GEMIN7, GET4, GGA2, GGACT, GGCX, GGT7, GJA3, GJC3, GLB1L, GLB1L3, GLG1, GLIS3, GLO1, GLOD4, GLTP, GLUD2,
GMCL1, GNAI2, GNB1L, GNPAT, GNPDA1, GNPDA2, GOLGA4, GOLGA5, GOLGA7, GOLM1, GOLPH3, GOPC, GOSR1, GOT2, GPBP1, GPCPD1, GPER1, GPN3, GPR101, GPR63, GPRC5B, GPSM2, GRAMD1C, GRIK4, GRK4,
GRPEL1, GRWD1, GSAP, GSTM1, GSTM4, GSTP1, GSTT1, GSTZ1, GTF2B, GTF2H2B, GTF2IRD2, GTF2IRD2B, GTF3C3, GTPBP10, GTSE1, GUCY1B1, GUCY1B2, GUF1, GUK1, GUSBP11, GUSBP2, GUSBP4, GYG1, GYS1, H1-1,
H1-10, H1-10-AS1, H1-4, H2AC11, H2AC13, H2BC10, H3-3A, H3C1, H3C3, H3P6, H4C11, H4C13, H4C16, H4C2, H4C4, H4C5, H4C8, HAAO, HACL1, HARS1, HAUS2, HAUS5, HAUS6, HAX1, HCFC1R1,
HCG25, HCST, HDDC3, HEATR5A, HEBP2, HECTD2, HECTD3, HECW2, HERC5, HERPUD2, HES6, HIC1, HINT1, HIRA, HLA-DQA1, HLA-H, HLCS, HM13, HMGN4, HMGXB3, HMOX1, HNRNPA2B1, HNRNPAB, HNRNPK, HNRNPLL,
HNRNPUL1, HOMER1, HOMER3, HPD, HPDL, HPS1, HS3ST3B1, HSBP1L1, HSD17B12, HSD17B6, HSDL2, HSF2BP, HSF4, HSPA2, HSPA4L, HSPH1, HTATIP2, HTR1E, HTR7P1, HTT-AS, HYCC2, ICA1L, ICE2, IDE, IDH3G,
IER2, IER3IP1, IER5L, IFFO1, IFI27L2, IFI35, IFNAR1, IFNL3, IFRD2, IFT38, IFT46, IFT74, IGBP1, IGHMBP2, IKBIP, IKZF1, IL10RA, IL17D, IL6R, IL6ST, ILK, IMPDH2, INO80D, INPP5B, INPP5D,
INTS3, IQCB1, IQCC, IRAG1-AS1, IRAK2, IRAK4, IRF1, IRF4, IRF5, IRF8, IRF9, ITGA1, ITGA10, ITGAX, ITGB4, ITGB7, ITM2C, ITPR1, ITPR2, ITPRID2, JADE1, JAGN1, JAK2, JDP2, JMJD1C,
JMY, JPX, JUNB, JUND, KANSL2, KAT2A, KAT2B, KAT5, KAT7, KATNA1, KBTBD4, KCNMA1, KCNQ1OT1, KCTD17, KCTD18, KCTD7, KCTD8, KDELR1, KDM1A, KDM3B, KDM5A, KHDC4, KIAA0232, KIAA0513, KIAA1191,
KIF18B, KIF21B, KIF22, KIF5A, KIF9-AS1, KIFC3, KITLG, KL, KLF8, KLHDC1, KLHDC2, KLHDC9, KLHL23, KLHL24, KLHL27, KLHL6, KRTCAP2, LACTB2, LAMP1, LARP1B, LARS2, LASP1, LCN8, LDB1, LEMD3,
LETMD1, LGI4, LIMS1, LIN7B, LINC00240, LITAF, LIX1, LMF2, LPAR1, LPIN1, LRIF1, LRIG2, LRP8, LRRC15, LRRC25, LRRC32, LRRC36, LRRC56, LRRC57, LRRC59, LRRC71, LRRC8A, LRRC8C, LRRFIP2, LRRK2,
LRRTM3, LRWD1, LSG1, LSM11, LUC7L, LUZP1, LXN, LY9, LYPLAL1, MALL, MAN1A1, MAN2A1, MAN2B2, MAN2C1, MANF, MAP2K4, MAP2K7, MAP3K15, MAP3K20, MAP4K1, MAPK1IP1L, MAPT, MARCHF5, MARCHF8, MAST1,
MATR3, MAU2, MB21D2, MBD2, MCFD2, MCIDAS, MCM3AP-AS1, MCOLN2, MCOLN3, MCUB, MDC1, MDFIC, MDM2, MDN1, MDP1, MEAF6, MED12L, MED17, MED20, MED26, MEST, METAP2, METTL2A, METTL2B, METTL9,
MFAP3L, MFGE8, MFHAS1, MFSD2A, MICAL3, MICALL1, MICU2, MIEN1, MIF4GD, MIMS1, MINDY3, MIR100HG, MIR1281, MIR130A, MIR1915, MIR197, MIR22, MIR2277, MIR22HG, MIR301B, MIR3178, MIR3188, MIR3939, MIR4322, MIR4323,
MIR4515, MIR4697, MIR4741, MIR4787, MIR564, MIR718, MIS18BP1, MKKS, MKNK2, MLH3, MLLT11, MLST8, MMAA, MMP17, MNAT1, MND1, MNMIP1, MOB1B, MOB2, MOB3B, MOCS2, MON1B, MPC1, MPPED2, MREG,
MRM3, MRPL1, MRPL12, MRPL17, MRPL19, MRPL21, MRPL23, MRPL38, MRPL44, MRPL45, MRPL55, MRPS15, MRPS2, MRPS31, MRTFA, MS4A15, MSH3, MT1DP, MTCH2, MTERF4, MTFMT, MTHFD1L, MTHFS, MTMR2, MTMR6,
MTMR9, MUS81, MVB12A, MX2, MXI1, MYCBP, MYCBP2, MYH9, MYL12B, MYL6, MYO18A, MYO9A, MZB1, N4BP1, N4BP2, NAA20, NAA38, NABP2, NAE1, NANP, NBEA, NBL1, NBN, NCAPH2, NCEH1,
NCKAP1, NCKAP1L, NCKIPSD, NCOA3, NCOA4, NCOA5, NDC1, NDST2, NDST3, NDUFA6, NDUFA7, NDUFA8, NDUFAF3, NDUFAF4, NDUFB7, NDUFB9, NDUFS3, NDUFS4, NDUFV1, NEDD4, NEK1, NEK5, NEK7, NELFA, NELFB,
NETO2, NF1, NFE2L2, NFKBIA, NFKBIB, NFKBIL1, NFS1, NGDN, NGFR, NIBAN1, NINJ2, NIP7, NIPA1, NIT2, NKIRAS1, NKIRAS2, NKRF, NLE1, NLRX1, NMU, NMUR1, NOAZFP, NOC4L, NOCT, NOL7,
NOXA1, NPHP3-AS1, NPHP4, NPL, NPNT, NPPC, NR2C1, NR2F1-AS1, NR4A3, NRF1, NRG2, NSMAF, NSRP1, NSUN5P2, NSUN6, NT5DC3, NTHL1, NUAK2, NUBPL, NUDCD2, NUDT15, NUDT16L1, NUDT22, NUDT4B, NUDT8,
NUFIP2, NUMB, NUP155, OAS3, OCRL, OGFRL1, OMA1, OPA3, ORAI1, ORMDL1, OSBPL3, OSBPL6, OSGEPL1, OSTC, OTUD3, OTUD4, OVCA2, OXCT1, P2RY1, P2RY11, P4HTM, PAIP1, PAIP2, PAK1, PALD1,
PALM3, PALS2, PAN3-AS1, PAQR3, PARD6A, PARL, PARM1, PARP1, PARP14, PAX5, PBLD, PCBD2, PCDHB10, PCDHB13, PCDHB8, PCDHGA11, PCDHGA12, PCDHGA2, PCDHGB5, PCGF6, PCID2, PCNX1, PDCD11, PDCL3, PDK2,
PDK3, PDLIM1, PDLIM2, PDRG1, PDS5B, PDSS2, PDZD9, PEBP1, PELI2, PET117, PEX12, PFDN5, PFKFB3, PGGT1B, PHC3, PHKG1, PHLDA3, PI4K2B, PI4KA, PIBF1, PIGC, PIGG, PIGL, PIGW, PIK3IP1,
PINK1, PINX1, PIP5K1C, PIR, PITPNA, PITX3, PKN2, PKP4, PLCG2, PLCL1, PLEKHA3, PLEKHA8P1, PLEKHG2, PLK3, PLPP6, PLXNC1, PM20D2, PMPCB, PNMT, PNPLA4, PNPLA7, PNRC1, PNRC2, PODNL1, POFUT1,
POFUT2, POGK, POGLUT3, POLDIP3, POLE3, POLR1F, POLR2C, POLR2H, POLR2J, POLR2J2, POLR2J3, POLR3B, POLR3G, POLR3H, POMT2, POT1, POU2AF1, POU2F2, PPA2, PPARGC1B, PPAT, PPID, PPIF, PPIH, PPIL4,
PPIP5K1, PPM1E, PPM1K, PPP1CB, PPP1R37, PPP3CA, PPP6C, PRAME, PRDM1, PRDM4, PRDX3, PRDX4, PRDX5, PRDX6, PRKAB2, PRKCE, PRKCQ, PRNT, PRPF18, PRPF39, PRPF40B, PRR7, PRSS21, PRSS50, PRTFDC1,
PSMB6, PSMB8, PSMC3IP, PSMD1, PSME3, PTAR1, PTBP2, PTDSS2, PTGER1, PTK2, PTP4A2, PTPN1, PTPN11, PTPN13, PTPN22, PTPN4, PTPRCAP, PTPRE, PTPRK, PTPRM, PTTG1, PUF60, PUSL1, PXT1, QDPR,
QKI, R3HCC1, RAB11FIP2, RAB14, RAB24, RAB30, RAB3IP, RAB6A, RAB8A, RABAC1, RABGGTA, RAC2, RAD1, RAD21-AS1, RAD51D, RAI14, RALBP1, RALGAPA1, RANBP9, RAP1GAP2, RAPGEF3, RAPH1, RARS1, RASGRF2, RASGRP1,
RASSF2, RBBP6, RBBP8, RBM22, RBM26-AS1, RBM47, RBM48, RBPJ, RCC2, RCCD1, RCOR1, RCOR3, RDX, REEP5, RELT, RERE, RERG, RETREG2, REV3L, RFC1, RFESD, RFT1, RGPD8, RGS5, RGS7BP,
RGS9, RHBDD1, RHBDD2, RHOT1, RHOT2, RIC1, RIDA, RIMS1, RING1, RINT1, RIT1, RMDN3, RNASET2, RND1, RNF146, RNF166, RNF2, RNF216, RNF216P1, RNF220, RNF34, RNF6, RNU11, RP9P, RPIA,
RPL22L1, RPL26L1, RPL28, RPL3, RPL32, RPL36, RPL36A, RPL36A-HNRNPH2, RPL38, RPL39, RPL39L, RPL7L1, RPS15, RPS20, RPS4X, RPS6, RRP1, RRP1B, RRP8, RSAD1, RSBN1L, RSF1, RSPH1, RSPH3, RSRC1,
RTN3, RTTN, RUBCN, RUFY4, RWDD1, RWDD3, RWDD4, S1PR4, SAAL1, SACK1H, SAMD14, SAMD8, SASH3, SC5D, SCAF8, SCAMP1, SCARNA2, SCNM1, SCO1, SCRIB, SCRN2, SDC1, SDF2L1, SEC13, SEC24D,
SELENOM, SELENOV, SELL, SELPLG, SEMA5B, SEMA7A, SEPTIN2, SERGEF, SERINC3, SETDB1, SF3B2, SFRP4, SGCE, SGSM3, SH2B1, SH3BGRL3, SH3BP1, SH3GLB1, SH3RF1, SHPK, SIRT1, SIRT4, SLC14A2, SLC16A1, SLC16A14,
SLC16A9, SLC17A9, SLC19A1, SLC19A2, SLC23A2, SLC24A3, SLC25A15, SLC25A29, SLC25A36, SLC25A38, SLC25A4, SLC25A40, SLC25A45, SLC25A48, SLC25A51, SLC25A6, SLC27A2, SLC29A3, SLC2A11, SLC2A5, SLC30A1, SLC33A2, SLC35A3, SLC35B1, SLC35E2A,
SLC35E2B, SLC35G1, SLC35G2, SLC36A1, SLC37A2, SLC37A3, SLC39A6, SLC46A1, SLC46A3, SLC48A1, SLC49A4, SLC5A3, SLC5A5, SLC6A6, SLC75A1, SLC8A3, SLC9A5, SMAGP, SMARCD1, SMCHD1, SMCP, SMNDC1, SMOC1, SMYD4, SNCB,
SNHG11, SNHG4, SNORA17A, SNORD32A, SNRNP40, SNRPD1, SNU13, SNX19, SNX27, SNX32, SOAT1, SOCS2, SOCS4, SOCS5, SOS1, SP110, SP4, SPAG8, SPAST, SPATA13, SPATA7, SPECC1L, SPI1, SPINK2, SPIRE1,
SPOCK1, SPPL3, SPRYD4, SPTB, SRBD1, SREK1IP1, SRR, SRRM3, SRRT, SRSF5, SRSF9, SSH2, SSRP1, SSU72, ST8SIA4, STAG1, STAM2, STARD3, STARD4, STC2, STEAP1, STEAP1B, STIM2, STIP1, STK16,
STK17A, STOML2, STRBP, STX18, STX18-AS1, STX8, STXBP2, STXBP3, STYK1, STYX, SUCLA2, SULF2, SUMF2, SYCE3, SYNE2, SYNRG, SYP, SYPL1, SYTL2, TAB1, TAF13, TAF15, TAF1C, TAF1D, TAF5,
TAFA2, TAGLN2, TALDO1, TBC1D1, TBC1D10B, TBC1D10C, TBC1D12, TBC1D14, TBC1D19, TBC1D2B, TBL3, TBPL1, TBX1, TBX21, TCHP, TCL1A, TCP11L1, TCTN1, TCTN3, TDRD12, TEN1, TEN1-CDK3, TEX22, TEX261, TFAM,
THEM5, THSD1P1, THUMPD1, THUMPD3, THYN1, TICAM1, TICAM2, TIFA, TIMCC, TIMM10B, TIMM23, TIMP2, TIPRL, TJP2, TK1, TLCD4-RWDD3, TLCD5, TLR10, TM2D3, TM7SF2, TM7SF3, TMBIM1, TMBIM6, TMC4, TMC5,
TMC7, TMED1, TMED3, TMED8, TMED9, TMEM106C, TMEM107, TMEM11, TMEM128, TMEM150A, TMEM164, TMEM18, TMEM184A, TMEM208, TMEM223, TMEM229B, TMEM242, TMEM255B, TMEM39A, TMEM41A, TMEM42, TMEM51, TMOD1, TMOD2, TMOD3,
TMOD4, TMSB10, TMSB4X, TMT1B, TMX4, TNFRSF11A, TNFRSF13B, TNFRSF13C, TNFRSF21, TNKS, TNNT3, TOB2, TOM1L1, TOMM20L, TOMM22, TOMM34, TOMM6, TOR2A, TOX4, TP53, TP53I11, TPD52, TPD52L1, TPPP3, TPST1,
TPTE2P1, TRAF1, TRAF4, TRAFD1, TRAM1, TRAPPC2L, TRAPPC3, TRAPPC4, TRIAP1, TRIB1, TRIM24, TRIM33, TRIM37, TRIM44, TRIM52, TRIM8, TRMT2A, TRMT44, TRMT6, TRPC2, TRPC4AP, TRPT1, TRPV2, TSEN15, TSFM,
TSLIG3C, TSPAN4, TSPAN6, TSR1, TSSK3, TST, TSTD1, TSTD2, TTC14, TTC17, TTC21B, TTC28, TTC39A, TTC4, TTC5, TTLL4, TTYH2, TUBA1A, TUBA4A, TUBB4A, TUBB6, TUBBP5, TUBE1, TUBGCP6, TVP23B,
TWSG1, TXLNB, TXN2, TXNRD1, TYMP, TYRO3, UAP1L1, UBA6-DT, UBAC1, UBAC2-AS1, UBAP2, UBB, UBE2D2, UBE2Z, UBE3A, UBE3D, UBL7, UBOX5, UBP1, UBQLN1, UBR2, UBR3, UCHL5, UCK2, UFL1,
UGDH, ULBP1, UNC50, UNC5CL, UPRT, UQCC1, UQCRC1, UQCRFS1, UQCRH, USP20, USP25, USP48, USPL1, UST, UTP3, VAMP1, VAV1, VCF1, VEGFA, VPS25, VPS37A, VPS37D, VPS4A, VPS72, VPS8,
VWA1, WARS2, WASHC4, WDFY1, WDFY2, WDHD1, WDR18, WDR41, WDR5B, WDR75, WDR82, WFDC10A, WFDC12, WIF1, WNT10A, WNT5A, WWOX, XRN2, XYLB, YARS2, YDJC, YIPF5, YKT6, YME1L1, YTHDC1,
YTHDC2, YWHAH, ZBBX, ZBTB33, ZBTB7A, ZC3H13, ZC3H14, ZC3H7A, ZC3H7B, ZCCHC9, ZDHHC13, ZDHHC2, ZDHHC23, ZDHHC6, ZDHHC7, ZFP3, ZFP36, ZFP36L1, ZFYVE19, ZFYVE9, ZKSCAN5, ZKSCAN8, ZMAT3, ZMPSTE24, ZNF10,
ZNF14, ZNF140, ZNF148, ZNF18, ZNF197, ZNF219, ZNF22, ZNF266, ZNF268, ZNF28, ZNF280C, ZNF282, ZNF302, ZNF318, ZNF341, ZNF354B, ZNF398, ZNF425, ZNF440, ZNF491, ZNF511, ZNF554, ZNF580, ZNF589, ZNF593,
ZNF620, ZNF638, ZNF649, ZNF674, ZNF691, ZNF696, ZNF740, ZNF746, ZNF761, ZNF781, ZNF783, ZNF785, ZNF805, ZNF862, ZNF878, ZNFX1, ZNHIT1, ZNHIT3, ZNHIT6, ZNRF2, ZRANB2, ZSCAN12, ZSCAN23, ZSCAN25, ZSWIM7,
ZW10, ZXDC
